Organism: Homo sapiens
Source: CellMarker 2.0
Tissue: Pancreatic islet
Condition: normal

Marker genes (6):
- GCG (glucagon): experiment (PMID 31221802)
- GZMK (granzyme K): experiment (PMID 31221802)
- PDK4 (pyruvate dehydrogenase kinase 4): experiment (PMID 31221802)
- PPY (pancreatic polypeptide): experiment (PMID 31221802)
- SOD2 (superoxide dismutase 2): experiment (PMID 31221802)
- SST (somatostatin): experiment (PMID 31221802)

Cell type: Non-β endocrine cell, Pancreatic islet
Papers: Navigating the Depths and Avoiding the Shallows of Pancreatic Islet Cell Transcriptomes. Diabetes 2019 (PMID 31221802)
